GO term: regulation of synaptic membrane adhesion
Species: Homo sapiens
Database: Gene Ontology annotations
Description: Any process that modulates the frequency, rate or extent of adhesion between pre- and post-synaptic membranes.
Identifier: GO:0099179
Synonyms: regulation of synapse adhesion between pre- and post-synapse
Parent terms: is a regulation of cell-cell adhesion; is a regulation of synapse organization
Regulates: regulates synaptic membrane adhesion
Aspect: biological process
Evidence codes: IDA direct assay; IEA electronic annotation; IMP mutant phenotype

Genes annotated directly (3):
- MDGA1 (MAM domain containing glycosylphosphatidylinositol anchor 1): involved in, IDA (occurs in GABA-ergic synapse; occurs in hippocampal formation) PMID:28641112; IMP (occurs in GABA-ergic synapse; occurs in hippocampal formation) PMID:28641112
- PCDH8 (protocadherin 8): involved in, IEA
- LRFN3 (leucine rich repeat and fibronectin type III domain containing 3): involved in, IEA
